Phenotype: lethality throughout fetal growth and development, complete penetrance
Species: Mus musculus
Database: Mouse Genome Informatics, Mammalian Phenotype annotations of single-gene genotypes
Description: death of all organisms of a given genotype in a population between the completion of organogenesis and birth (Mus: E14 to approximately E18.5)
Identifier: MP:0011099
Synonyms: complete lethality throughout fetal growth and development; complete lethality throughout foetal growth and development; lethality throughout foetal growth and development, complete penetrance
Parent terms: is a lethality throughout fetal growth and development; is a lethality during fetal growth through weaning, complete penetrance

Genes whose perturbation gives this phenotype (270):
- Sufu: Sufu<rgsc2062>/Sufu<rgsc2062> PMID:25760946
- Brd7 (bromodomain containing 7): Brd7<tm2a(EUCOMM)Wtsi>/Brd7<tm2a(EUCOMM)Wtsi> PMID:27444544
- Mab21l2: Mab21l2<tm1Nao>/Mab21l2<tm1Nao> PMID:15385160
- Jak2: Jak2<tm1Jni>/Jak2<tm1Jni> PMID:24086539; Jak2<m1Dlbr>/Jak2<m1Dlbr> PMID:24086539; Jak2<m1Dlbr>/Jak2<tm1Jni> PMID:24086539
- Itgb1: Itgb1<tm2Son>/Itgb1<tm2Son> PMID:9553049
- Nedd4: Nedd4<Gt(XA209)Byg>/Nedd4<Gt(XA209)Byg> PMID:35075134
- Palld: Palld<tm1Zgwg>/Palld<tm1Zgwg> PMID:15950489
- Ift38: Cluap1<tm1.2Hmd>/Cluap1<tm1.2Hmd> PMID:23742838
- Med23: Med23<em1(IMPC)Wtsi>/Med23<em1(IMPC)Wtsi> PMID:29539633
- Jup: Jup<tm1Ruiz>/Jup<tm1Ruiz> PMID:8858175; Jup<tm1Ruiz>/Jup<tm1Ruiz> PMID:22036570
- Ybx1: Ybx1<tm1Tuch>/Ybx1<tm1Tuch> PMID:17082189
- Mosmo: Mosmo<em1Rroh>/Mosmo<em1Rroh> PMID:34486668
- l11Jus29: l11Jus29/l11Jus29 PMID:12955145
- Dennd4c: Dennd4c<tm1b(EUCOMM)Wtsi>/Dennd4c<tm1b(EUCOMM)Wtsi> PMID:29539633
- Rnf4: Rnf4<Gt(ROSABetageo)1Gel>/Rnf4<Gt(ROSABetageo)1Gel> PMID:20696907
- Commd10 (COMM domain containing 10): Commd10<tm1a(EUCOMM)Wtsi>/Commd10<tm1a(EUCOMM)Wtsi> PMID:29539633
- Jun: Jun<tm1Wag>/Jun<tm1Wag> PMID:8371760; Jun<tm1Wag>/Jun<tm5.1(Junb)Wag> PMID:11818961
- Insm1 (insulinoma-associated 1): Insm1<tm1.1Jga>/Insm1<tm1.1Jga> PMID:21284846
- Tab1: Tab1<tm1Geny>/Tab1<tm1Geny> PMID:12464436
- Ubc: Ubc<tm1Rrk>/Ubc<tm1Rrk> PMID:17491588
- Meis2: Meis2<tm1.2Zkoz>/Meis2<tm1.2Zkoz> PMID:26545946
- Col4a2: Col4a2<ENU4003>/Col4a2<ENU4003> PMID:17179069; Col4a2<ENU4020>/Col4a2<ENU4020> PMID:17179069
- Smg1: Smg1<tm1b(EUCOMM)Hmgu>/Smg1<tm1b(EUCOMM)Hmgu> PMID:29539633
- Setd5: Setd5<tm1a(EUCOMM)Wtsi>/Setd5<tm1a(EUCOMM)Wtsi> PMID:29539633
- Tcea1: Tcea1<tm1Skmz>/Tcea1<tm1Skmz> PMID:16581793
- Sptbn1 (spectrin beta, non-erythrocytic 1): Sptbn1<tm1Mish>/Sptbn1<tm1Mish> PMID:12543979
- Tgfbr3: Tgfbr3<tm1.1Jba>/Tgfbr3<tm1.1Jba> PMID:17704211; Tgfbr3<tm1.1Jba>/Tgfbr3<tm1.1Jba> PMID:25382630
- Foxm1: Foxm1<tm1.1Rhc>/Foxm1<tm1.1Rhc> PMID:15531365
- Tnf (tumor necrosis factor): Tnf<em4Boui>/Tnf<em4Boui> PMID:33210082
- Dnajc8: Dnajc8<tm1b(KOMP)Wtsi>/Dnajc8<tm1b(KOMP)Wtsi> PMID:29539633
- Tbk1: Tbk1<tm1Yeh>/Tbk1<tm1Yeh> PMID:10990461; Tbk1<tm1Aki>/Tbk1<tm1Aki> PMID:15210742
- Pcnt: Pcnt<Gt(RRU388)Byg>/Pcnt<Gt(RRU388)Byg> PMID:25220058
- Pigf: Pigf<tm1a(KOMP)Wtsi>/Pigf<tm1a(KOMP)Wtsi> PMID:29539633
- Mmachc: Mmachc<tm1.1(NCOM)Mfgc>/Mmachc<tm1.1(NCOM)Mfgc> PMID:32941884; Mmachc<em1.1Poche>/Mmachc<em1.1Poche> PMID:32941884
- Pros1: Pros1<tm1.2Grl>/Pros1<tm1.2Grl> PMID:19729839
- Dicer1: Dicer1<tm1Gz>/Dicer1<tm1Gz> PMID:15613470
- Cilk1: Cilk1<tm1a(KOMP)Mbp>/Cilk1<tm1a(KOMP)Mbp> PMID:24853502
- Hs6st1: Hs6st1<tm1Kkm>/Hs6st1<tm1Kkm> PMID:17405882
- Tlk2: Tlk2<tm1Strc>/Tlk2<tm1Strc> PMID:28708136
- Plvap: Plvap<tm1e(EUCOMM)Hmgu>/Plvap<tm1e(EUCOMM)Hmgu> PMID:22782339
- Traf2: Traf2<tm1a(EUCOMM)Wtsi>/Traf2<tm1a(EUCOMM)Wtsi> PMID:29539633
- Calr: Calr<tm1Star>/Calr<tm1Star> PMID:10739657
- Ncor1: Ncor1<tm1Rsd>/Ncor1<tm1Rsd> PMID:11030619
- B9d1: B9d1<tm1a(EUCOMM)Wtsi>/B9d1<tm1a(EUCOMM)Wtsi> PMID:21763481; B9d1<tm1d(EUCOMM)Wtsi>/B9d1<tm1d(EUCOMM)Wtsi> PMID:22179047
- Glrx3: Glrx3<Gt(RRF094)Byg>/Glrx3<Gt(RRF094)Byg> PMID:18929570
- Pbrm1: Pbrm1<tm1Rtj>/Pbrm1<tm1Rtj> PMID:15601824
- Cited2: Cited2<tm1Jpmb>/Cited2<tm1Jpmb> PMID:11823447; Cited2<tm1Ycy>/Cited2<tm1Ycy> PMID:12149478
- Kidins220: Kidins220<tm1.2Fces>/Kidins220<tm1.2Fces> PMID:22048155
- Nog: Nog<tm1Amc>/Nog<tm1Amc> PMID:16598734
- Rictor: Rictor<tm1Mgn>/Rictor<tm1Mgn> PMID:16962829
- Flvcr1: Flvcr1<tm1Etol>/Flvcr1<tm1Etol> PMID:23187127
- Ncoa6: Ncoa6<tm1Pera>/Ncoa6<tm1Pera> PMID:12556486
- Thoc1: Thoc1<tm1Dwg>/Thoc1<tm2Dwg> PMID:17211872
- Fes: Fes<tm2Mcs>/Fes<tm2Mcs> PMID:11977979; Fes<tm2Mcs>/Fes<+> PMID:11977979
- Cul7: Cul7<tm1Zqp>/Cul7<tm1Zqp> PMID:18498745
- Col4a1: Col4a1<Acso>/Col4a1<Acso> PMID:17179069; Col4a1<ENU911>/Col4a1<ENU911> PMID:17179069; Col4a1<ENU4004>/Col4a1<ENU4004> PMID:17179069; 3 more
- Mideas: Mideas<em1Shmc>/Mideas<em1Shmc> PMID:32591534
- Ly6e: Ly6e<tm1Zmt>/Ly6e<tm1Zmt> PMID:11784869
- Sar1b: Sar1b<em2Emle>/Sar1b<em2Emle> PMID:33964306; Sar1b<em1Emle>/Sar1b<em1Emle> PMID:33964306
- Mtf1: Mtf1<tm1Wsc>/Mtf1<tm1Wsc> PMID:9582278; Mtf1<tm1Wsc>/Mtf1<tm1Wsc> PMID:15226267
- Sptan1: Sptan1<Gt(RRQ171)Byg>/Sptan1<Gt(RRQ171)Byg> PMID:22159418
- Pitx2: Pitx2<tm1Sac>/Pitx2<tm1Sac> PMID:10498698; Pitx2<tm1Kki>/Pitx2<tm1Kki> PMID:10572050; Pitx2<tm1Jfm>/Pitx2<tm1Jfm> PMID:11493526; 1 more
- Gbe1: Gbe1<m1Yty>/Gbe1<m1Yty> PMID:21075835
- Aktip: Fts/Fts PMID:12413903
- Nfat5: Nfat5<tm1Snh>/Nfat5<tm1Snh> PMID:15247420
- Morf4l1: Morf4l1<tm1Kto>/Morf4l1<tm1Kto> PMID:15923606
- Arhgef7: Arhgef7<tm1a(EUCOMM)Wtsi>/Arhgef7<tm1a(EUCOMM)Wtsi> PMID:29539633
- Dhx35: Dhx35<tm1b(EUCOMM)Wtsi>/Dhx35<tm1b(EUCOMM)Wtsi> PMID:29539633
- Psen1: Psen1<tm1Bdes>/Psen1<tm1Bdes> PMID:9450754; Psen1<tm1.1Tcs>/Psen1<tm1.1Tcs> PMID:21725313; Psen1<tm1Mpm>/Psen1<tm1Shn> PMID:21725313
- Kit: Kit<W-s>/Kit<W-s>
- Xrcc4: Xrcc4<tm1Fwa>/Xrcc4<tm1Fwa> PMID:9875844
- Gsn: Gsn<tm1Djk>/Gsn<tm1Djk> PMID:10985859
- Stk11: Stk11<tm1.1Gne>/Stk11<tm1.1Gne> PMID:23266956
- Parva: Parva<tm1Ref>/Parva<tm1Ref> PMID:19798050
- Crls1: Crls1<tm1a(EUCOMM)Wtsi>/Crls1<tm1a(EUCOMM)Wtsi> PMID:29539633
- Ntn1: Ntn1<tm1.2Tek>/Ntn1<tm1.2Tek> PMID:26257176
- Lama5: Lama5<tm1Jhm>/Lama5<tm1Jhm> PMID:9852162; Lama5<Gt1Jhm>/Lama5<Gt1Jhm> PMID:16365040
- l4Jus1: l4Jus1/l4Jus1 PMID:16466971
- Adm: Adm<tm1Unc>/Adm<tm1Unc> PMID:11149956; Adm<tm1Unc>/Adm<tm1Unc> PMID:18097475
- Piezo1: Piezo1<Gt(RST343)Byg>/Piezo1<Gt(RST343)Byg> PMID:24958852; Piezo1<tm1a(KOMP)Wtsi>/Piezo1<tm1a(KOMP)Wtsi> PMID:25119035
- Mthfd2: Mthfd2<tm1Rmk>/Mthfd2<tm1Rmk> PMID:12024029
- Gpatch1: Gpatch1<em1(IMPC)Wtsi>/Gpatch1<em1(IMPC)Wtsi> PMID:29539633
- Dnttip1: Dnttip1<em1Shmc>/Dnttip1<em1Shmc> PMID:32591534
- Epor: Epor<tm1Jae>/Epor<tm1Jae> PMID:7553874; Epor<tm1Jae>/Epor<tm1Jae> PMID:10409505
- Flna: Flna<Dilp2>/Y PMID:16825286
- Atmin: Atmin<tm1.1Axbe>/Atmin<tm1.1Axbe> PMID:20889973; Atmin<tm1.1Jhh>/Atmin<tm1.1Jhh> PMID:20975950
- Pkd1l1: Pkd1l1<rks>/Pkd1l1<rks> PMID:21307093
- Gsk3b (glycogen synthase kinase 3 beta): Gsk3b<tm1Jrw>/Gsk3b<tm1Jrw> PMID:10894547
- Dync2i2: Dync2i2<tm1Blnw>/Dync2i2<tm1Blnw> PMID:28379358
- Intu: Intu<tm1.2Aliu>/Intu<tm1.2Aliu> PMID:20067783
- Actn2: Actn2<em1Kage>/Actn2<em1Kage> PMID:36899856
- Gata1: Gata1<Plt13>/Y PMID:16966598
- Pou2f1: Pou2f1<tm1Shrp>/Pou2f1<tm1Shrp> PMID:14729950
- Asxl1: Asxl1<tm1.2Iaai>/Asxl1<tm1.2Iaai> PMID:24218140
- Bap1: Bap1<tm1a(EUCOMM)Hmgu>/Bap1<tm1a(EUCOMM)Hmgu> PMID:29539633
- Atg101: Atg101<em1Nmz>/Atg101<em1Nmz> PMID:33296658
- Sbds: Sbds<em1(SBDS*)Dbau>/Sbds<em1(SBDS*)Dbau>
- Met: Met<tm1Cpo>/Met<tm1Cpo> PMID:8898205; Met<tm1Kln>/Met<tm1Kln> PMID:11430831; Met<tm1Cbm>/Met<tm1Cbm> PMID:7651534
- Mfn2: Mfn2<tm1.1Balo>/Mfn2<tm1.1Balo> PMID:20335458
- Prox1: Prox1<tm1Gco>/Prox1<tm1Gco> PMID:10080188
- Jarid2: Jarid2<jumonji>/Jarid2<jumonji> PMID:9376320
- Fnld: Fnld/Y PMID:10036977
- Hoxa13: Hoxa13<tm1Ipc>/Hoxa13<tm1Ipc> PMID:8898214; Hoxa13<tm2Ipc>/Hoxa13<tm2Ipc> PMID:8898214; Hoxa13<tm1.1Mrc>/Hoxa13<tm1.1Mrc> PMID:11684655
- Pbx1 (pre B cell leukemia homeobox 1): Pbx1<tm1Mlc>/Pbx1<tm1Mlc> PMID:11468159; Pbx1<tm1Mlc>/Pbx1<tm2.1Mlc> PMID:17244677
- Pkd1: Pkd1<tm1Rsa>/Pkd1<tm1Rsa> PMID:11593033; Pkd1<tm1Ggg>/Pkd1<tm1Ggg> PMID:12007403; Pkd1<tm1Maa>/Pkd1<tm1Maa> PMID:10677526; 3 more
- Nf1: Nf1<tm1Fcr>/Nf1<tm1Fcr> PMID:7926784
- L3mbtl2 (L3MBTL2 polycomb repressive complex 1 subunit): L3mbtl2<tm2a(EUCOMM)Wtsi>/L3mbtl2<tm2a(EUCOMM)Wtsi> PMID:29539633
- Virma: Virma<tm1a(KOMP)Wtsi>/Virma<tm1a(KOMP)Wtsi> PMID:29539633
- Vegfa: Vegfa<tm1.1Nagy>/Vegfa<tm1.1Nagy> PMID:10952892
- Tmem231: Tmem231<Gt(OST335874)Lex>/Tmem231<Gt(OST335874)Lex> PMID:22179047
- Meis1: Meis1<tm1Ngc>/Meis1<tm1Ngc> PMID:14713950; Meis1<tm1Mtor>/Meis1<tm1Mtor> PMID:15882575
- Npm1: Npm1<tm2Ppp>/Npm1<tm2Ppp> PMID:16007073
- Hba: Hba<tm1Paz>/Hba<tm1Paz> PMID:7550311
- Tmod3: Tmod3<Gt(RRF004)Byg>/Tmod3<Gt(RRF004)Byg> PMID:24159174
- Runx1 (runt related transcription factor 1): Runx1<tm1.1(RUNX1*)Homy>/Runx1<tm1.1(RUNX1*)Homy> PMID:20647008
- Pkd2: Pkd2<tm2Som>/Pkd2<tm2Som> PMID:10615132; Pkd2<tm2Som>/Pkd2<tm2Som> PMID:20181743; Pkd2<tm1.2Tjwt>/Pkd2<tm1.2Tjwt> PMID:20862291; 2 more
- Trim71: Trim71<Gt(XA144)Byg>/Trim71<Gt(XA144)Byg> PMID:19098426
- Lsr: Lsr<tm1Mdar>/Lsr<tm1Mdar> PMID:15265030
- Hgf: Hgf<tm1Cbm>/Hgf<tm1Cbm> PMID:7854452; Hgf<tm1Kita>/Hgf<tm1Kita> PMID:7854453
- Cr1l (complement C3b/C4b receptor 1 like): Cr1l<tm1Hmo>/Cr1l<tm1Hmo> PMID:10642554
- Cbfb (core binding factor beta): Cbfb<tm3Ppl>/Cbfb<+> PMID:20478528
- Pde2a: Pde2a<tm1Dtst>/Pde2a<tm1Dtst> PMID:19506089
- Coq4: Coq4<tm1a(EUCOMM)Wtsi>/Coq4<tm1a(EUCOMM)Wtsi> PMID:29539633
- Slc2a1: Slc2a1<Rgsc200>/Slc2a1<Rgsc200> PMID:31399478
- Nek9: Nek9<tm1a(EUCOMM)Wtsi>/Nek9<tm1a(EUCOMM)Wtsi> PMID:29539633
- Fuz: Fuz<Gt(AN0439)Wtsi>/Fuz<Gt(AN0439)Wtsi> PMID:19877275
- Foxp1: Foxp1<tm1Rao>/Foxp1<tm1Rao> PMID:16819554
- Elavl1 (ELAV like RNA binding protein 1): Elavl1<tm1.2Dkon>/Elavl1<tm1.2Dkon> PMID:19307312
- Apaf1: Apaf1<Gt(IRESBetageo)XIX18Pgr>/Apaf1<Gt(IRESBetageo)XIX18Pgr> PMID:9753320
- Vezf1: Vezf1<tm1Stmn>/Vezf1<tm1Stmn> PMID:15882861
- Pknox1 (Pbx/knotted 1 homeobox): Pknox1<Gt(OST71835)Lex>/Pknox1<Gt(OST71835)Lex> PMID:16314502
- Minute: Minute/Minute PMID:11923202
- Wt1: Wt1<tm1Jae>/Wt1<tm1Jae> PMID:8395349; Wt1<tm2.1Vih>/Wt1<tm2.1Vih> PMID:16877546; Wt1<tm1Mlh>/Wt1<tm1Mlh> PMID:18040647
- Cnot4: Cnot4<tm1b(EUCOMM)Wtsi>/Cnot4<tm1b(EUCOMM)Wtsi> PMID:29539633
- Spi1: Spi1<tm1Sing>/Spi1<tm1Sing> PMID:18354487
- Cdk13: Cdk13<tm1a(EUCOMM)Hmgu>/Cdk13<tm1a(EUCOMM)Hmgu> PMID:31440507
- Sox18: Sox18<Ra-Op>/Sox18<Ra-Op> PMID:18931657; Sox18<tm1Koop>/Sox18<tm1Koop> PMID:18931657
- Foxf1: Foxf1<tm1Rhc>/Foxf1<tm1Rhc> PMID:11437453
- Calcrl: Calcrl<tm1Kmca>/Calcrl<tm1Kmca> PMID:16537897
- Ift140: Ift140<cauli>/Ift140<cauli> PMID:24009529
- Lig4: Lig4<tm1Icrf>/Lig4<tm1Icrf> PMID:9889105
- Styxl2: Styxl2<tm1.1Nju>/Styxl2<tm1.1Nju> PMID:38829202
- Ikzf1: Ikzf1<plstc>/Ikzf1<plstc> PMID:12871645
- Tbx3: Tbx3<tm1.1(cre)Vmc>/Tbx3<tm1.1(cre)Vmc> PMID:19769959; Tbx3<tm1.1Moon>/Tbx3<tm2Moon> PMID:22203979
- Katnb1: Katnb1<tm1a(EUCOMM)Hmgu>/Katnb1<tm1a(EUCOMM)Hmgu> PMID:25521379
- Fras1: Fras1<tm1Chpk>/Fras1<tm1Chpk> PMID:12766770
- Lig1: Lig1<tm1Dwm>/Lig1<tm1Dwm> PMID:8696349; Lig1<tm2Dwm>/Lig1<tm2Dwm> PMID:11896201
- Hbb-b1: Hbb-b1<MommeD7>/Hbb-b1<MommeD7> PMID:23040355; Hbb-b1<Rbc13>/Hbb-b1<Rbc13> PMID:23040355
- Vps25: Vps25<m1Lis>/Vps25<m1Lis> PMID:25373905
- Rb1cc1: Rb1cc1<tm1.2Guan>/Rb1cc1<tm1.2Guan> PMID:17015619
- Ambra1: Ambra1<Gt(pGT1.8geo)1Fcec>/Ambra1<Gt(pGT1.8geo)1Fcec> PMID:17589504
- Kmt2a (lysine (K)-specific methyltransferase 2A): Kmt2a<tm1.1Brad>/Kmt2a<tm1.1Brad> PMID:18371367
- Cul3: Cul3<em1Limi>/Cul3<em1Limi> PMID:33727673
- Spen: Spen<tm1Hon>/Spen<tm1Hon> PMID:12594956
- Slc13a4 (solute carrier family 13 (sodium/sulfate symporters), member 4): Slc13a4<tm1a(EUCOMM)Wtsi>/Slc13a4<tm1a(EUCOMM)Wtsi> PMID:26292834; Slc13a4<tm1d(EUCOMM)Wtsi>/Slc13a4<tm1d(EUCOMM)Wtsi> PMID:26292834
- Mirc20: Mirc20<tm1.1Blel>/Mirc20<tm1.1Blel> PMID:26212322
- Wdr19: Wdr19<twto>/Wdr19<twto> PMID:22228095; Wdr19<dmhd>/Wdr19<twto> PMID:22228095
- Men1: Men1<tm1.1Zqw>/Men1<tm1.1Zqw> PMID:12782272; Men1<tm1Zqw>/Men1<tm1Zqw> PMID:12782272
- Pole3: Pole3<tm1(KOMP)Vlcg>/Pole3<tm1(KOMP)Vlcg> PMID:32553171
- Nfatc1: Nfatc1<tm1Mak>/Nfatc1<tm1Mak> PMID:9515963; Nfatc1<tm1Glm>/Nfatc1<tm1Glm> PMID:9515964
- Sox4: Sox4<tm1Cle>/Sox4<tm1Cle> PMID:8614465; Sox4<tm2Cle>/Sox4<tm2Cle> PMID:8614465; Sox4<Igt4>/Sox4<M91Ark> PMID:18477811; 1 more
- Ctbp2: Ctbp2<Gt(ROSA61)Sor>/Ctbp2<Gt(ROSA61)Sor> PMID:12101226
- Grk2: Grk2<tm1Mca>/Grk2<tm1Mca> PMID:8917529
- Rxra: Rxra<tm1Rev>/Rxra<tm1Rev> PMID:7926783; Rxra<tm1.1Krc>/Rxra<tm1.1Krc> PMID:9550726; Rxra<tm1Ipc>/Rxra<tm1Ipc> PMID:10675365; 2 more
- Il6st (interleukin 6 signal transducer): Il6st<tm1Kish>/Il6st<tm1Kish> PMID:8552649
- Dbf: Dbf/Dbf PMID:9062079
- Rab21: Rab21<tm1b(KOMP)Wtsi>/Rab21<tm1b(KOMP)Wtsi> PMID:29539633
- Supt3: Supt3<tm1a(EUCOMM)Hmgu>/Supt3<tm1a(EUCOMM)Hmgu> PMID:29539633
- Raf1: Raf1<tm1Bacc>/Raf1<tm1Bacc> PMID:11296228
- Cacna1c: Cacna1c<tm1Hfm>/Cacna1c<tm1Hfm> PMID:10973973; Cacna1c<tm2Hfm>/Cacna1c<tm2Hfm> PMID:10973973
- Ryr1: Ryr1<tm2.1Alle>/Ryr1<tm2.1Alle> PMID:17122579; Ryr1<em1Tmur>/Ryr1<em1Tmur> PMID:34257294
- Adgrl2: Adgrl2<tm1Dgen>/Adgrl2<tm1Dgen>
- Nadk2: Nadk2<tm1b(EUCOMM)Wtsi>/Nadk2<tm1b(EUCOMM)Wtsi> PMID:29539633
- Zfpm2: Zfpm2<tm1Sho>/Zfpm2<tm1Sho> PMID:10892744; Zfpm2<lil>/Zfpm2<lil> PMID:16103912
- Fgfr1: Fgfr1<tm3.1Sor>/Fgfr1<tm3.1Sor> PMID:16421190
- Smarcd3: Smarcd3<tm1.2Bbr>/Smarcd3<tm1.2Bbr> PMID:29183906
- Lhx2: Lhx2<tm1Dra>/Lhx2<tm1Dra> PMID:9247336
- Shox2: Shox2<tm3.1(cre)Ypc>/Shox2<tm4.1Ypc> PMID:23620086
- Atg13: Atg13<em1Nmz>/Atg13<em1Nmz> PMID:26644405; Atg13<Gt(DD0507)Wtsi>/Atg13<Gt(DD0507)Wtsi> PMID:26644405
- Myb: Myb<tm1Ssp>/Myb<tm1Ssp> PMID:1709592; Myb<tm1Jof>/Myb<tm1Ssp> PMID:12941699; Myb<tm1.1Cgn>/Myb<tm1.1Cgn> PMID:15195090
- Bmp10: Bmp10<tm1.1(Gdf2)Minh>/Bmp10<tm1.1(Gdf2)Minh> PMID:23812757
- Megf8: Megf8<tm1.1Ddg>/Megf8<tm1.1Ddg> PMID:24052814; Megf8<Gt(G037A09)Wrst>/Megf8<Gt(G037A09)Wrst> PMID:24052814
- Vegfc: Vegfc<tm1Ali>/Vegfc<tm1Ali> PMID:14634646
- Hhex: Hhex<tm1Rbe>/Hhex<tm1Rbe> PMID:10804184
- Gabpa: Gabpa<Gt(XH074)Byg>/Gabpa<Gt(XH074)Byg> PMID:15361867
- Nprl3: Nprl3<tm1.1Drhi>/Nprl3<tm1.1Drhi> PMID:22538705
- Pam: Pam<tm1Jep>/Pam<tm1Jep> PMID:16225857
- Rb1: Rb1<tm1Brd>/Rb1<tm1Brd> PMID:1406932; Rb1<tm1Tyj>/Rb1<tm1Tyj> PMID:12498715; Rb1<tm1Dwg>/Rb1<tm1Dwg> PMID:16449662; 2 more
- Rela: Rela<tm1.2Gho>/Rela<tm1.2Gho> PMID:18408078; Rela<tm1Bal>/Rela<tm1Bal> PMID:7603567; Rela<tm1Bal>/Rela<tm1Bal> PMID:10518539; 1 more
- Mcm4: Mcm4<chaos3>/Mcm4<Gt(RRE056)Byg> PMID:17143284
- Gjb2: Gjb2<tm3.2(Gjb1)Kwi>/Gjb2<+> PMID:21807945; Gjb2<tm3.3(Gjb1)Kwi>/Gjb2<+> PMID:21807945
- Shmt2: Shmt2<em1Jiha>/Shmt2<em1Jiha> PMID:29323231
- Stim1: Stim1<Sax>/Stim1<Sax> PMID:17965774; Stim1<tm3Ics>/Stim1<tm3Ics> PMID:30576443
- Gata4: Gata4<tm1Wtp>/Gata4<tm1Wtp> PMID:15464586; Gata4<tm1.2Wtp>/Gata4<tm1.2Wtp> PMID:15464586
- Ncor2: Ncor2<tm1Rsd>/Ncor2<tm1Rsd> PMID:17928865
- Tbx2: Tbx2<tm1Pa>/Tbx2<tm1Pa> PMID:15459098
- Tctn1: Tctn1<Gt(KST296)Byg>/Tctn1<Gt(KST296)Byg> PMID:16357211
- Sec24b: Sec24b<Y613X>/Sec24b<Y613X> PMID:19966784; Sec24b<krb>/Sec24b<krb> PMID:20215345
- Smn1: Smn1<tm2Cdid>/Smn1<tm2Cdid> PMID:21249120
- Timmdc1: Timmdc1<tm1b(EUCOMM)Wtsi>/Timmdc1<tm1b(EUCOMM)Wtsi> PMID:29539633
- Phox2b: Phox2b<tm1Jbr>/Phox2b<tm1Jbr> PMID:10736201
- Adgra2: Adgra2<tm1Cjku>/Adgra2<tm1Cjku> PMID:21071672
- Ikbkb: Ikbkb<tm1Trk>/Ikbkb<tm1Trk> PMID:10229185
- Tsc2: Tsc2<tm2.2Djk>/Tsc2<tm2.2Djk> PMID:19357198
- Arih2: Arih2<tm1Mak>/Arih2<tm1Mak> PMID:23179078
- Mrtfb (myocardin related transcription factor B): Mrtfb<tm1Eno>/Mrtfb<tm1Eno> PMID:16204380; Mrtfb<tm1.1Msp>/Mrtfb<tm1.1Msp> PMID:22899851
- Ube4b: Ube4b<tm1Kei>/Ube4b<tm1Kei> PMID:16314518
- Osr1: Osr1<tm1Jian>/Osr1<tm1Jian> PMID:16223478
- Ate1: Ate1<tm1Avar>/Ate1<tm1Avar> PMID:12098698
- Med31: Med31<l11Jus15>/Med31<l11Jus15> PMID:12955145; Med31<l11Jus15>/Med31<l11Jus15> PMID:20347762
- Myh10: Myh10<tm3.1Rsad>/Myh10<tm3.1Rsad> PMID:15034141
- Slc39a8 (solute carrier family 39 (metal ion transporter), member 8): Slc39a8<tm1.2Mrl>/Slc39a8<tm1.2Mrl> PMID:29337306
- Picalm: Picalm<tm1.2Tmae>/Picalm<tm1.2Tmae> PMID:25552701
- Blm: Blm<tm1Ches>/Blm<tm1Ches> PMID:9808625
- Klf2: Klf2<tm1Ling>/Klf2<tm1Ling> PMID:17141159
- Ramp2 (receptor (calcitonin) activity modifying protein 2): Ramp2<tm1Kmca>/Ramp2<tm1Kmca> PMID:18097475; Ramp2<tm1.1Tash>/Ramp2<tm1.1Tash> PMID:18097473
- Senp1: Senp1<m1Mku>/Senp1<m1Mku> PMID:15923632; Senp1<tm1.1Wami>/Senp1<tm1.1Wami> PMID:20457756
- Gfi1b: Gfi1b<tm1Sho>/Gfi1b<tm1Sho> PMID:11825872; Gfi1b<tm1Tmo>/Gfi1b<tm1Tmo> PMID:17095621
- Slc20a1: Slc20a1<tm1Lbek>/Slc20a1<tm1.2Lbek> PMID:20161774
- Elp2: Elp2<em1Bjw>/Elp2<em2Bjw> PMID:33976153
- Thap1 (THAP domain containing, apoptosis associated protein 1): Thap1<tm1.2Meeh>/Thap1<tm1.2Meeh> PMID:26376866; Thap1<tm1.1Meeh>/Thap1<tm1.2Meeh> PMID:26376866
- Klf3: Klf3<m1Cmhd>/Klf3<m1Cmhd> PMID:23874215
- Nrbp1: Nrbp1<tm3b(EUCOMM)Wtsi>/Nrbp1<tm3b(EUCOMM)Wtsi> PMID:29539633
- Gab1: Gab1<tm1Thir>/Gab1<tm1Thir> PMID:10779359; Gab1<tm1Wbm>/Gab1<tm1Wbm> PMID:10995442; Gab1<tm1Ajw>/Gab1<tm1Ajw> PMID:12808090; 2 more
- Rasa3: Rasa3<tm1Shiw>/Rasa3<tm1Shiw> PMID:17179160
- Zbtb7a (zinc finger and BTB domain containing 7a): Zbtb7a<tm1Ppp>/Zbtb7a<tm1Ppp> PMID:17495164
- Klf1: Klf1<tm1Sho>/Klf1<tm1Sho> PMID:7753195
- Bicra: Bicra<em1Hzhg>/Bicra<em1Hzhg> PMID:36745292; Bicra<em2Hzhg>/Bicra<em2Hzhg> PMID:36745292
- Runx2: Runx2<tm1Gss>/Runx2<tm1Gss> PMID:11438701
- Cnnm2: Cnnm2<tm1.1Hmik>/Cnnm2<tm1.1Hmik> PMID:28033128
- C1galt1: C1galt1<tm1Rpmc>/C1galt1<tm1Rpmc> PMID:14745002
- Pax3: Pax3<Sp>/Pax3<Sp>; Pax3<Sp-1H>/Pax3<Sp-1H> PMID:2619088; Pax3<tm6.1(Pax8)Buck>/Pax3<tm6.1(Pax8)Buck> PMID:21512107
- Crkl: Crkl<tm1Imo>/Crkl<tm1Imo> PMID:11242111
- Ezh2: Ezh2<em1Jiaf>/Ezh2<em1Jiaf> PMID:38015625
- Casz1: Casz1<Gt(CJ0565)Wtsi>/Casz1<Gt(CJ0565)Wtsi> PMID:25190801
- Grhl2: Grhl2<m1Nisw>/Grhl2<m1Nisw> PMID:21377456
- S1pr1: S1pr1<tm1Rlp>/S1pr1<tm1Rlp> PMID:11032855
- Tie1: Tie1<tm1Jpa>/Tie1<tm1Jpa> PMID:8846781
- Tacc3: Tacc3<tm1Tno>/Tacc3<tm1.2Tno> PMID:17359303
- Dnmt3b: Dnmt3b<tm1Enl>/Dnmt3b<tm1Enl> PMID:16501171
- Brd1: Brd1<tm1Hko>/Brd1<tm1Hko> PMID:21753189
- Washc2: Washc2<tm2b(KOMP)Wtsi>/Washc2<tm2b(KOMP)Wtsi> PMID:29539633
- Pak1ip1: Pak1ip1<mray>/Pak1ip1<mray> PMID:23935987
- Fhip1a: Fhip1a<tm1b(EUCOMM)Wtsi>/Fhip1a<tm1b(EUCOMM)Wtsi> PMID:29539633
- Serpinc1 (serine (or cysteine) peptidase inhibitor, clade C (antithrombin), member 1): Serpinc1<tm1Sai>/Serpinc1<tm1Sai> PMID:11018075
- Ggnbp2: Ggnbp2<Gt(IST12476F10)Tigm>/Ggnbp2<Gt(IST12476F10)Tigm> PMID:26764350
- Myl2: Myl2<tm1(Hand1)Tana>/Myl2<+> PMID:15143159
- Sel1l: Sel1l<Gt(CA0017)Wtsi>/Sel1l<Gt(CA0017)Wtsi> PMID:20170518
- Mks1: Mks1<krc>/Mks1<krc> PMID:19776033
- Pcbp2: Pcbp2<tm1.2Salr>/Pcbp2<tm1.2Salr> PMID:26527618
- Cep57: Cep57<em2Jvd>/Cep57<em2Jvd> PMID:30035751
- Syna: Syna<tm1.1Ics>/Syna<tm1.1Ics> PMID:22032925
- Mapk14: Mapk14<tm1Mka>/Mapk14<tm1Mka> PMID:10943842
- Epo: Epo<tm1Jae>/Epo<tm1Jae> PMID:7553874; Epo<tm1Jae>/Epo<tm1Jae> PMID:10409505
- E2f3 (E2F transcription factor 3): E2f3<tm1Lees>/E2f3<tm1Lees> PMID:11909960
- Epas1: Epas1<tm1Rus>/Epas1<tm1Rus> PMID:9808618
- Bmpr2: Bmpr2<tm1Kml>/Bmpr2<tm1Kml> PMID:12441304
- Eif4b: Eif4b<tm1.2Smoc>/Eif4b<tm1.2Smoc> PMID:34566982
- Mecom: Mecom<tm1.1Miku>/Mecom<tm1.1Miku> PMID:18682242
- Stag1: Stag1<Gt(P099A04)Wrst>/Stag1<Gt(P099A04)Wrst> PMID:22415365
- Eif3h: Eif3h<tm1a(EUCOMM)Hmgu>/Eif3h<tm1a(EUCOMM)Hmgu> PMID:29539633
- Map3k4: Map3k4<byg>/Map3k4<byg> PMID:19753101
- Lztr1 (leucine-zipper-like transcriptional regulator, 1): Lztr1<em2Tumg>/Lztr1<em2Tumg> PMID:39352760
- Otub1: Otub1<tm1Ama>/Otub1<tm1Ama> PMID:30282802
- Slk: Slk<Gt(BC0415)Wtsi>/Slk<Gt(BC0415)Wtsi> PMID:24868594
- Kitl (kit ligand): Kitl<Sl>/Kitl<Sl>; Kitl<Sl-20J>/Kitl<Sl-20J> PMID:12881302; Kitl<Sl-10H>/Kitl<Sl-10H> PMID:8849899
- Cdh5: Cdh5<tm3(Cdh5/Ctnna1)Dvst>/Cdh5<tm3(Cdh5/Ctnna1)Dvst> PMID:24567373
- Kat6a: Kat6a<tm1Iki>/Kat6a<tm1Iki> PMID:16702405; Kat6a<tm2.2Avo>/Kat6a<tm2.2Avo> PMID:22921202
- Adamts3: Adamts3<tm1.2Itl>/Adamts3<tm1.2Itl> PMID:26446156
- Tulp3 (TUB like protein 3): Tulp3<tm1Jng>/Tulp3<tm1Jng> PMID:11406614
